phospholipid metabolic process
Saccharomyces cerevisiae S288C, Gene Ontology annotations

The chemical reactions and pathways involving phospholipids, any lipid containing phosphoric acid as a mono- or diester.

Identifier: GO:0006644
Synonyms: phospholipid metabolism
Parent terms: is a lipid metabolic process; is a organophosphate metabolic process
Child terms with annotated genes: glycerophospholipid metabolic process (123); inositol phosphoceramide metabolic process (8); phospholipid biosynthetic process (116); phospholipid catabolic process (12); geranyl diphosphate metabolic process (2); geranylgeranyl diphosphate metabolic process (1); farnesyl diphosphate metabolic process (4); isopentenyl diphosphate metabolic process (4); dimethylallyl diphosphate metabolic process (3)
Aspect: biological process
Evidence codes: IBA biological aspect of ancestor; IDA direct assay; IEA electronic annotation; IMP mutant phenotype

Genes annotated directly (13):
- DPP1 (bifunctional diacylglycerol diphosphate phosphatase/phosphatidate phosphatase): involved in, IMP PMID:10329682; IEA; IBA
- SCS3 (fatty acyl-CoA diphosphatase): involved in, IMP PMID:7706223
- EMC5 (Emc5p): involved in, IDA PMID:25313861
- EMC2 (Emc2p): involved in, IDA PMID:25313861
- EMC6 (Emc6p): involved in, IDA PMID:25313861
- LPP1 (phosphatidate phosphatase LPP1): involved in, IMP PMID:10329682; IEA; IBA
- TGL4 (triacylglycerol lipase): involved in, IMP PMID:20332534
- DDL1 (putative carboxylic ester hydrolase): involved in, IMP PMID:27402848
- SPO14 (phospholipase D): involved in, IDA PMID:8576189; IMP PMID:8576189
- EMC4 (chaperone EMC4): involved in, IDA PMID:25313861
- EMC1 (Emc1p): involved in, IDA PMID:25313861
- CRD1 (cardiolipin synthase): involved in, IMP PMID:27402848; IEA
- EMC3 (ER membrane complex subunit EMC3): involved in, IDA PMID:25313861

Genes annotated directly: involved in, IEA (8):
ALE1, CHO2, CST26, GPT2, MLG1, SCT1, SLC1, TAZ1

Complexes and other annotated entities (1):
- Endoplasmic Reticulum Membrane Complex: involved in, IDA PMID:25313861

Further genes annotated to more specific terms (141):
YFT2 PDR17 PAH1 ERG20 FAB1 ERG9 GWT1 MCD4 TED1 ATG18 SMP3 CKI1 OPI1 ATG15 AYR1 VPS34 AFT2 PSD2 INP52 ECT1 RER2 PBN1 YPK1 GPI2 GPD2
GPI13 CMD1 GPI12 DPM2 GPI10 GPI11 MVD1 SUR1 GDE1 ISC1 GAA1 ATG14 SEC53 GPI15 SFH5 NUS1 PCT1 ARG82 YKR070W INP51 GUP1 IDI1 GEP4 PDR16 EKI1
CSG2 SAC1 INP54 ICT1 SPO1 GPI8 CPT1 PIK1 VPS15 SEC14 MET22 ARV1 LSB6 DFG10 CLD1 GPI1 PSD1 VAC7 GPI19 SEC59 GPD1 INM2 SCS22 KAP95 SPT14
CHO1 CDC1 ERG8 PLB3 CSR1 FMP30 UPS1 CSH1 PIS1 GPI17 PGA1 SRT1 GPI18 DPM1 GPC1 AFT1 TAM41 INO4 ERG12 EPT1 GPI14 AUR1 CWH43 MUM3 GAB1
INM1 OPI3 MSS4 GPI16 CDS1 UPS2 PGS1 FIG4 VAC14 LAS21 PEX30 GUP2 IPT1 BTS1 ECM18 INP53 INO1 TLG2 INO2 URA7 KCS1 ATG38 STT4 SCS2 YMR1
CSF1 NTE1 PLB1 VPS38 DGK1 PLB2 PER1 VPS30 BST1 PGC1 SAH1 KEI1 PLC1 ALE2 ERI1 SCS7
